Gene set: pnp
Organism: Homo sapiens
Source: Harmonizome dataset GeneRIF Biological Term Annotations
Set type: biological term
Association: gene-biological term associations from literature-supported statements describing functions of genes
Measurement: association by literature curation
purine nucleoside phosphorylase. This gene encodes an enzyme which reversibly catalyzes the phosphorolysis of purine nucleosides. The enzyme is trimeric, containing three identical subunits. Mutations which result in nucleoside phosphorylase deficiency result in defective T-cell (cell-mediated) immunity but can also affect B-cell immunity and antibody responses. Neurologic disorders may also be apparent in patients with immune defects. A known polymorphism at aa position 51 that does not affect enzyme activity has been described. A pseudogene has been identified on chromosome 2. [provided by RefSeq, Jul 2008] (NCBI Entrez Gene Database, 4860)

Genes (4):
PNP PNPO SULT1A1 SULT1A3
